Organism: Drosophila melanogaster
Source: Alliance of Genome Resources curated wild-type expression

Genes expressed here (1):
- Sox21b (Sox21b): (embryonic stage 16, in situ reporter) PMID:23063363

Further genes annotated to more specific terms (37):
- ab (abrupt)
- ac (achaete)
- Ank2 (Ankyrin 2)
- ase (asense)
- cas (castor)
- cdi (center divider)
- CenB1A (Centaurin beta 1A)
- CG45075 (uncharacterized protein)
- CG7379 (uncharacterized protein)
- elav (embryonic lethal abnormal vision)
- en (engrailed)
- esg (escargot)
- Hem (HEM-protein)
- HGTX (HGTX)
- Kr (Kruppel)
- Kr-h1 (Kruppel homolog 1)
- l(1)sc (lethal of scute)
- lov (jim lovell)
- Men (Malic enzyme)
- nerfin-1 (nervous fingers 1)
- NetA (Netrin-A)
- nub (nubbin)
- numb (numb)
- pdm2 (POU domain protein 2)
- pros (prospero)
- rst (roughest)
- sc (scute)
- shep (alan shepard)
- SoxN (SoxNeuro)
- spdo (sanpodo)
- spir (spire)
- Stam (Signal transducing adaptor molecule)
- timeout (timeout)
- Tl (Toll)
- vnd
- wor (worniu)
- zfh1 (Zn finger homeodomain 1)

Structure: midline neuroblast of ventral nervous system
Neuroblast found on the midline of the ventral nervous system that is not part of a bilateral pair and generates unpaired neurons. This includes the midline precursor (MP) cells and the median neuroblast (MNB) (Fontana and Crews, 2012).
Identifier: FBbt:00049579
Synonyms: midline neuroblast of VNS; neuroblast of VNC midline; ventral nerve cord midline neuroblast
Parent terms: is a neuroblast of ventral nervous system; part of midline of ventral nerve cord
Child terms with annotated genes: embryonic ventral midline neuroblast (37)
